# ZONISAMIDE

Organism: Homo sapiens
Source: Harmonizome dataset DGIdb Drug Targets 2026
Set type: drug
Association: protein-drug associations by data aggregation and curation
Measurement: association by data aggregation

A 1,2-benzoxazole compound having a sulfamoylmethyl substituent at the 3-position. (Chemical Entities of Biological Interest Ontology, CHEBI_10127)

Genes (24):
SCN4B, SCN1B, SCN2B, SCN3B, AQP4, CA12, CACNA1G, CA7, CA1, HLA-A, SCN1A, CACNA1I, SCN11A, XK, SCN3A, SCN4A, SCN2A, CACNA1H, SCN9A, SCN5A, SCN7A, SCN8A, SCN10A, CYP3A4

Link: https://dgidb.org/results?searchType=drug&searchTerms=ZONISAMIDE
